GO term: spindle microtubule
Species: Schizosaccharomyces pombe
Database: Gene Ontology annotations
Description: Any microtubule that is part of a mitotic or meiotic spindle; anchored at one spindle pole.
Identifier: GO:0005876
Parent terms: is a microtubule; part of spindle
Child terms with annotated genes: astral microtubule (10); polar microtubule (6); kinetochore microtubule (1); mitotic spindle microtubule (8)
Aspect: cellular component
Evidence codes: IBA biological aspect of ancestor; IDA direct assay; IEA electronic annotation

Genes annotated directly (10):
- nda3 (beta-1 tubulin): is active in, IDA PMID:6094012
- ark1 (aurora kinase): is active in, IBA
- ppc89 (protein Ppc89): is active in, IBA
- atb2 (tubulin alpha 2): is active in, IDA PMID:6094012
- dad1 (DASH complex subunit Dad1): is active in, IDA PMID:16079914; IBA
- cut7 (kinesin-5 family plus-end directed microtubule motor, bimC subfamily Cut7): is active in, IBA
- spc34 (DASH complex subunit Spc34): located in, IEA
- spc19 (DASH complex subunit Spc19): located in, IEA
- shk1 (PAK-like kinase Shk1): is active in, IDA PMID:11972773
- peg1 (CLASP family microtubule-associated protein): is active in, IDA (existence overlaps mitotic cell cycle phase) PMID:16951255; IBA

Further genes annotated to more specific terms (15):
- alp14 (microtubule polymerase alp14)
- alp7 (kinetochore-associated protein Alp7)
- ase1 (antiparallel microtubule cross-linking factor Ase1)
- ask1 (DASH complex subunit Ask1)
- dam1 (DASH complex subunit Dam1)
- dhc1 (dynein heavy chain, minus-end directed microtubule motor Dhc1)
- dis1 (TOG/XMAP215 microtubule plus end tracking polymerase Dis1)
- klp2 (kinesin-14 family minus-end directed microtubule motor Klp2)
- klp5 (kinesin-8 family plus-end directed microtubule motor Klp5)
- klp6 (kinesin-8 family plus-end directed microtubule motor Klp6)
- mad2 (mitotic spindle checkpoint protein Mad2)
- mal3 (microtubule-binding protein Mal3)
- mmb1 (mitochondrial microtubule binder Mmb1)
- nda2 (tubulin alpha 1)
- tip1 (CLIP170 family protein Tip1)
